# autosomal recessive nonsyndromic deafness 111

Organism: Mus musculus
Source: Alliance of Genome Resources disease annotations
Evidence codes: IEA electronic annotation; TAS traceable author statement

An autosomal recessive nonsyndromic deafness characterized by early-onset, moderate to severe sensorineural hearing loss with no vestibular involvement that has material basis in homozygous or compound heterozygous mutation in the MPZL2 gene on chromosome 11q23.33.

Associated genes (1):
- Mpzl2 (myelin protein zero-like 2): implicated via orthology, IEA based on MPZL2 (Hsa) | implicated, TAS (Mpzl2<em1Shuy>) PMID:39241775

Identifier: DOID:0111640
Synonyms: autosomal recessive deafness 111; DFNB111; HEARING LOSS, AUTOSOMAL RECESSIVE 111; MPZL2-related condition
Parent terms: is a autosomal recessive nonsyndromic deafness
